Organism: Homo sapiens
Source: Probes & Drugs

Targets (6):
- CNR1 (cannabinoid receptor 1): biochemical pActivity 4.92
- EMBB: inhibitor
- EMBA: inhibitor; drug target
- ADRA1A (adrenoceptor alpha 1A): cellular pActivity 4.55
- EMBC: inhibitor
- ABCC3 (ATP binding cassette subfamily C member 3): cellular pActivity 4.05

Compound: ETHAMBUTOL
